Organism: Drosophila melanogaster
Source: Gene Ontology annotations
Aspect: biological process
Evidence codes: IBA biological aspect of ancestor; IEA electronic annotation; IMP mutant phenotype; ISS sequence or structural similarity; NAS non-traceable author statement

Genes annotated directly (17):
- Atg101 (Autophagy-related 101): involved in, NAS PMID:22562043; IBA
- Atg4a (Autophagy-related 4a): involved in, ISS; IBA
- Atg13 (Autophagy-related 13): involved in, NAS PMID:22562043; IEA
- Atg5 (Autophagy-related 5): involved in, NAS PMID:20798940; IBA
- bchs (blue cheese): involved in, IMP PMID:34085929
- Atg4b (Autophagy-related 4b): involved in, ISS; IBA
- Atg9 (Autophagy-related 9): involved in, IMP PMID:39807990; ISS
- Atg7 (Autophagy-related 7): involved in, ISS; IBA
- Atg17 (Autophagy-related 17): involved in, NAS PMID:22562043; IEA; IBA
- EndoA (Endophilin A): involved in, IMP PMID:27720484
- SH3PX1 (SH3 and PX domain containing 1): involved in, IMP PMID:23878278
- Atg1 (Autophagy-related 1): involved in, NAS PMID:22562043; IMP PMID:28063257; IMP PMID:39807990; IBA
- Atg12 (Autophagy-related 12): involved in, NAS PMID:20798940; IEA; ISS; IBA
- Atg3 (Autophagy-related 3): involved in, IMP PMID:27720484; IBA
- Atg16 (Autophagy-related 16): involved in, NAS PMID:20798940; IEA; IBA
- Pi3K59F (Phosphatidylinositol 3-kinase 59F): involved in, IBA; IEA
- Atg18a (Autophagy-related 18a): involved in, IMP PMID:24374083; IMP PMID:28063257

Genes annotated directly: involved in, IBA (17):
Rab23 Atg2 TP53INP Aduk Atg6 Tango5 Sting Atg10 stas CG32087 Atg8b Rab1 Rab19 EMC6 Atg14 Atg8a RabX6

Complexes and other annotated entities (2):
- ATG1 protein kinase complex: involved in, NAS PMID:22562043
- ATG12-ATG5-ATG16 complex: involved in, NAS PMID:20798940

Further genes annotated to more specific terms (7):
- Atg18b (Autophagy-related 18b)
- atl (atlastin)
- BNIP3 (BNIP3)
- CG11975 (uncharacterized protein)
- ref(2)P (refractory to sigma P)
- Rtnl1 (Reticulon-like1)
- Trp1 (Translocation protein 1)

GO term: autophagosome assembly
The formation of a double membrane-bounded structure, the autophagosome, that occurs when a specialized membrane sac, called the isolation membrane, starts to enclose a portion of the cytoplasm.
Identifier: GO:0000045
Synonyms: autophagic vacuole assembly; autophagosome biosynthesis; autophagosome formation
Parent terms: is a organelle assembly; is a autophagosome organization
Child terms with annotated genes: protein localization to phagophore assembly site (5); substrate localization to autophagosome (5)
